# ZNF576 (zinc finger protein 576)

Organism: Homo sapiens
Source: ChEA3 tissue library, other lower GI
Content: genes co-expressed with the factor in samples of this tissue

Co-expressed genes (300):
TIMM13 C12orf57 PSMD9 RNASEK UBXN1 PAM16 SELENOH NDUFA11 TOMM6 COMMD6 IDH3G MRPL51 RPS29 ATP5PO LSM7 AP2S1 WDR83OS NDUFAF3 TOMM7 UQCRH PARK7 RPL18 CCDC124 MRPL43 DCTN3
RPS13 NDUFB7 BTF3 MRPS24 PMS2P4 MRPS12 RNF7 NTMT1 COPS9 APRT FLYWCH2 VAMP5 PSMB1 NHP2 BAD SCAND1 NDUFS8 ELOB CKLF UBA52 PSMB7 RPS15A COMMD1 OTUB1 FDX2
TMED1 SF3B6 CIAO2B TMEM9 RNASEH2C POLR2F NDUFB2 NOSIP GET3 NABP2 PHPT1 COX6C FIS1 RPS23 S100A13 BCKDHA UXT FAU MRPS14 NBDY EIF3G RABAC1 SNRPD2 SNRPD1 UQCC2
NDUFAF2 COXFA4 CHID1 NAA38 NEDD8 NDUFB8 RPS21 MRPS18B RP11-196G11.1 NDUFB11 PPIH TRAPPC1 PFDN5 COA4 HAX1 ZMAT5 LAMTOR1 NSMCE1 HCFC1R1 TSSC4 TOMM5 SNRPE CUTA PIN1 TXN2
SSR2 RBX1 SIVA1 PSMB5 MPV17 PSME1 MICOS13 TMEM219 POLR2L STX8 BEX3 EXOSC1 LSM2 COX4I1 SEC61B MRPL48 NTHL1 PQBP1 ANAPC11 MRPL55 TRMT112 MRPL40 UQCR11 NDUFA13 MRPL20
FAM32A NELFE RPL19 MRPS21 ZNHIT1 SUPT4H1 SNRPD3 NDUFA12 RPL26L1 RPS5 DPM2 SNU13 RFXANK IFT43 CTC-487M23.8 NUDT5 MED10 VPS28 ATP5MJ SSR4 ATP6V1F ATOX1 BACC1 MRPS11 UQCC3
AC012314.1 AC012314.2 AC012314.3 AC012314.4 AC012314.5 AC012314.6 EAPP DMAC1 SUMO2 POLR2I LSM3 IFI27L2 TMEM11 PRAF2 RANGRF ERCC1 DPM3 RP11-977G19.10 MRPS16 NDUFS7 MYG1 MRPL2 DNAJC30 IFITM2 DRG2
POLR2G CCDC167 ARL2 TARBP2 IFI35 SNRPB2 PNKD PSMB6 CLTA COPS6 ISOC2 TRAPPC2L RPS17 MRPS6 BANF1 STOML2 NDUFS3 ELP6 CREB3 NDUFA6 RPL36AL COMMD3-BMI1 TIMM8B RBM8A RPL30
SNRPC DRG1 RPP21 SPSB3 RPS9 NDUFB6 UBL7 ROMO1 EIF3K SNHG32 RWDD1 MLST8 TMEM18 MAGOH RPL36 SWI5 DGUOK TRAPPC3 CLPP S100A16 NDUFA2 SGF29 HIGD2A GPR137 NME2
ARL16 DNPH1 CDK5 SERTAD1 BOLA2 COX8A KRTCAP2 SCO2 NME1 TBCC NDUFS5 APOBEC3C ACOT13 PRDX4 SELENOW MRPL53 FSAF1 MRPL23 MRPL57 ADRM1 LAMTOR4 POP5 IFITM1 COMMD5 SMIM7
TMA16 SPCS1 CHCHD1 RNF181 SERF1B EMC6 COX7A1 ATP5MF RPS14 RPS26 ATP5PF NPM3 SNRPB USE1 DRAP1 C14orf119 RPS28 ARL3 ATP5MG THAP7 G6PC3 MRPL44 TADA3 FIBP TMEM179B
MRPL27 BUD31 ERGIC3 DNAJC19 NDUFA8 TRAPPC4 CSNK2B RPS15 COX7A2 HDDC2 ZSWIM7 SEC11A MRPL24 RPL29 NDUFS6 NDUFB9 JAGN1 RPL35A MRPL34 HSD17B10 TBCA NUDT1 PEMT BOLA2B TMSB4XP4
